Organism: Homo sapiens
Source: Harmonizome dataset InterPro Predicted Protein Domain Annotations
Set type: protein domain
Association: protein-protein domain associations by sequence similarity to domain signatures
Measurement: association by computational motif search

Genes (8):
- EEF1A1 (eukaryotic translation elongation factor 1 alpha 1)
- EEF1A2 (eukaryotic translation elongation factor 1 alpha 2)
- GSPT1 (G1 to S phase transition 1)
- GSPT2 (G1 to S phase transition 2)
- GTPBP1 (GTP binding protein 1)
- GTPBP2 (GTP binding protein 2)
- HBS1L (HBS1 like translational GTPase)
- TUFM (Tu translation elongation factor, mitochondrial)

Gene set: Translation elongation factor EFTu/EF1A, C-terminal
Link: https://www.ebi.ac.uk/interpro/entry/IPR004160
